# regulation of dendrite development (GO:0050773)

Organism: Drosophila melanogaster
Source: FlyEnrichr library GO Biological Process 2018
Set type: genes annotated to a Gene Ontology biological process

Genes (33):
Adf1 Akt babos CadN comm cv-c Dlic Dscam1 Efhc1 Fitm Fmr1 fra fry ham Hecw kn Lis-1 mora Nedd4 Pi3K92E Pten Rac1 rictor robo1 Rop
sav ss TBPH trc tutl unc-104 vvl wts
